Organism: Homo sapiens
Source: Enrichr library DisGeNET
Set type: genes associated with a disease
Resource: https://www.disgenet.org

Genes (34):
- ARHGAP31 (Rho GTPase activating protein 31)
- BHLHA9 (basic helix-loop-helix family member a9)
- CKAP4 (cytoskeleton associated protein 4)
- COL1A1 (collagen type I alpha 1 chain)
- CRBN (cereblon)
- DKK1 (dickkopf Wnt signaling pathway inhibitor 1)
- DLX5 (distal-less homeobox 5)
- DLX6 (distal-less homeobox 6)
- EIF4A3 (eukaryotic translation initiation factor 4A3)
- FMN1 (formin 1)
- FOXL2 (forkhead box L2)
- GJA1 (gap junction protein alpha 1)
- HOXD13 (homeobox D13)
- LPA (lipoprotein(a))
- LRP5 (LDL receptor related protein 5)
- LRP6 (LDL receptor related protein 6)
- MAP3K20 (mitogen-activated protein kinase kinase kinase 20)
- NECTIN1 (nectin cell adhesion molecule 1)
- NIPBL (NIPBL cohesin loading factor)
- NOTCH1 (notch receptor 1)
- PRH1 (proline rich protein HaeIII subfamily 1)
- PRH2 (proline rich protein HaeIII subfamily 2)
- RAC1 (Rac family small GTPase 1)
- RPE65 (retinoid isomerohydrolase RPE65)
- SEM1 (SEM1 26S proteasome subunit)
- SOX14 (SRY-box transcription factor 14)
- TBX5 (T-box transcription factor 5)
- TFAP2B (transcription factor AP-2 beta)
- THPO (thrombopoietin)
- TP53 (tumor protein p53)
- TP63 (tumor protein p63)
- TWIST1 (twist family bHLH transcription factor 1)
- TXNL4A (thioredoxin like 4A)
- UVRAG (UV radiation resistance associated)

Gene set: Limb defects
